SNARE binding (GO:0000149)
Rattus norvegicus, miEAA, GO Annotations indirect mature

microRNAs (12):
- rno-miR-128-3p
- rno-miR-146a-5p
- rno-miR-181a-5p
- rno-miR-24-3p
- rno-miR-292-5p
- rno-miR-298-5p
- rno-miR-29a-3p
- rno-miR-29b-3p
- rno-miR-29c-3p
- rno-miR-30a-5p
- rno-miR-30e-5p
- rno-miR-497-5p
